inflammation
Homo sapiens, Harmonizome dataset GeneRIF Biological Term Annotations

The immediate defensive reaction (by vertebrate tissue) to infection or injury caused by chemical or physical agents. The process is characterized by local vasodilation, extravasation of plasma into intercellular spaces and accumulation of white blood cells and macrophages. (Gene Ontology, GO_0006954)

Set type: biological term
Association: gene-biological term associations from literature-supported statements describing functions of genes
Measurement: association by literature curation

Genes (1165):
CNTF, GDF15, MDK, APOM, C1QTNF1, MIR203A, CLDN7, CSF3, PRKCZ, NTS, MUL1, ALOX5, ENPP7, YWHAG, CYP2C19, REG4, PTGER4, IL2RB, PIGF, SCGB1A1, TREML1, S100A11, MST1R, MMP8, TGFB1,
CEACAM1, HMGB1, ARHGDIB, IL1R2, SLC8A1, CYSLTR2, PAK1, TXNIP, DAP3, MMP3, SERPINB3, SPRR1B, FN1, NLRP7, STAT1, CX3CL1, KCNK3, IL17RA, TIPE2, CLU, LRP1, NLRP10, RIPK1, BPIFB1, APOB,
IL1A, FCAR, IL33, AKR1B10, IL5, RNF2, FAP, MIR146A, HMOX1, TNFSF10, PRDX2, BST1, NFATC1, ADAM33, CXCL1, LILRB1, GRN, RB1CC1, BDKRB2, YBX1, APEX1, CD163, MAPKAPK2, MBL2, AIM2,
IL36G, CFI, EPAS1, FGF7, THBS2, CCR1, HCAR2, CREG1, NFKBIZ, SMURF1, LMAN1, VTN, RET, TSPO, ST14, CAMP, CRLS1, SLC26A3, AURKA, IL15, PSMC1, MUC5AC, GSTM1, VLDLR, IL6,
TNFAIP3, TNFRSF9, NR1I2, ADRB2, IL1RAP, CST3, PRDX1, PON1, ACO1, CYP7B1, LIPG, HSD11B2, MS4A2, TAC1, MAP2K3, TNFRSF1B, PADI1, PRKRA, HDAC2, BPIFA1, CD93, SERPINA1, AKT2, NOTCH2, ADIPOR2,
CTSS, STC1, C4A, TNFRSF11A, CCL1, TLR1, GPR65, NR1H2, YIPF5, GSN, FOSB, IL36B, MT2A, NR3C2, PROS1, IL4, KITLG, IL22, EIF2AK2, NRIP1, INS, HSD3B2, TNFSF15, MTHFR, SH2B3,
MAPK1, SIRT1, PIKFYVE, ARRB1, IL6ST, TRAF2, B2M, NPPC, FZD4, ZFPM2, FOXO3, NAA11, NGF, PTPN2, ERLIN1, CCL2, AEBP1, IL1R1, FCER1A, FURIN, F10, FGF2, IL9, GCG, NR1H4,
ITGAM, KRAS, NOD1, SERPINA5, S100B, JUND, SCD, SHBG, FCGR2B, EOMES, ZFPM1, ANGPT2, MMP1, MMP10, ADAR, NR1H3, TIMP4, CTSB, ADGRE1, CCR4, IL18, ESR1, CLEC4A, F11R, SLC1A3,
FGF1, SLC29A1, ALOX5AP, FDFT1, ADAMTS13, MUC2, MME, SLC5A5, HSD11B1, TRPM2, C1QBP, PPARG, SMAD1, KIR2DL3, CCN2, GLS, ADORA2A, CFTR, TAP2, MTOR, COL2A1, FZD1, F2R, PDGFC, ST2,
HMOX2, ADRB3, TNFRSF1A, CCKBR, PPARD, MAOB, TFRC, SLC8A2, PRTN3, FKBP4, ADM, LGALS1, IL27, PLIN2, EZH2, TGIF1, NOTCH1, TNFSF12, PDGFA, GPR55, CDKN1A, ZNF300, CRHR2, STAT3, CTF1,
GGPS1, CCL27, HES5, BRAF, DPP4, A2M, SRC, RIGI, FCGR2C, UCN, ADA2, CLEC12A, P2RY6, HGF, LOX, PRKD1, PBK, GATA6, SLC22A4, P2RY2, SLC1A1, IL4I1, ACKR2, ALPL, ATP8B1,
IFIH1, LIAS, MYD88, HABP2, MAP2K4, CHN1, MFGE8, INHBA, PLAU, XDH, IGFBP2, NCAM1, CYBB, CCL17, BRCA1, MUC1, NLRC4, ERG, EDN1, HEXB, MEP1A, TBXA2R, SERPINA6, BAG4, CD40LG,
TAP1, PRKAB1, BMP7, TRAF6, PGR, TMSB4X, NRG1, SLC9A1, LILRB4, SLC7A11, BAX, CITED2, MKI67, TNFRSF14, TBX21, ADRA1A, VIM, RPS6KA5, PCBP1, CFH, ROBO4, ENTPD1, GAS6, ABCC11, ICAM1,
PDGFRB, LITAF, GSTT1, CXCL16, ADGRE2, FNDC5, IL6R, ARRB2, PI16, MERTK, GDNF, SIGIRR, CRISP2, NAMPT, GJA1, TIMP1, GPRC5A, HSPA1A, CTSH, CDH1, FKBP5, HLA-B, CXCL9, ADA, IGF1,
FANCC, IL17RB, PLA2G2A, TRPV4, MMP7, SIRT6, MAPK8, PLK1, KLF4, CHIT1, MIR494, TREM2, SCAP, ABCA1, RIPK3, CP, FOXA2, HIF1A, MIR219A2, LST1, FASLG, TERT, TNFRSF6B, EPHX1, MAP2K1,
KL, CYSLTR1, PTGER3, S100A8, HRH3, ABCC2, EHF, BEST1, REG1A, JUNB, APLN, SLC20A1, CCR5, TNFRSF13C, SDC4, AGTR2, RAB27A, CD44, GBP1, NOTCH3, RTN4, BIRC5, PDGFB, SFRP1, MIR18A,
KLF10, ITGA4, PELI3, MAPK7, MAP3K5, PADI2, SLC8A3, CCR7, LY86, SQSTM1, MIR16-1, TCERG1L, IFI16, MMP25, GZMA, SAA1, SERPINF2, SFTPD, NR5A2, TLR9, MEN1, WNT11, HMGCR, GREM1, UCP3,
SOD3, TNNT2, TNF, CARD17P, HAMP, FST, LEPQTL1, PLA2G4D, RIPK2, MIR132, SMAD7, GSTP1, PIN1, APP, MEP1B, PXN, SYP, SLAMF1, FSTL1, MAP3K14, HNF1A, PROC, SFRP2, AGTR1, AGGF1,
PTGDR2, SERPINI1, CEACAM5, CCL20, PARP1, CSF1, ABCB1, HDAC1, F8, PRDX5, SETD7, FASN, AQP7, PDCD1, SLC15A1, IL19, FBXO3, ORM1, LIN28A, HLA-DRB1, GNMT, HP, CCL26, CARD11, C5,
GGT1, TNFRSF18, TBK1, PECAM1, ENG, CXCR1, TLR6, IL11, ZFP36, APOA4, CD200, RELB, MAP4K1, ARG1, BST2, PYCARD, IL1B, TLR3, TXN, SWAP70, SMAD4, NCR3, HSP90AA1, NPPB, TNFRSF10A,
IL16, CCN3, ITGB2, TNFSF13, ZC3H12A, PTEN, PADI4, DLL1, AXL, FGG, TNFSF14, CCL11, SERPINF1, ENPP2, AICDA, ZBTB7B, BIRC3, FLT1, PTGER1, CYBA, TLR2, CKM, BMP4, CASP1, VWF,
ITGAL, CTNNB1, PLA2G10, IL12B, IDO1, NOS1, PLA2G6, PARP14, PSMD1, SERPING1, TNC, NEDD9, PON2, FCGR3A, MAP3K7, CLC, TNFRSF17, PPBP, EOLA1, GRK2, RELA, FCN2, CPT1A, LTF, PCSK9,
CD83, AHR, SELE, ATP2B2, ANOS1, CHRNA5, SREBF1, SFRP5, DHCR24, ADAM10, CDX2, NANOS2, DLL4, CCL21, AHSG, NOS2, REL, TNFRSF4, CLCA1, PF4, CCL5, HAS1, GPER1, NTF3, IL20,
PROCR, GRIN1, EBI3, ACVR1, MSH3, STAB1, F2, VEGFB, ELF3, TLR5, CD99, RASL11B, MAZ, BIRC2, IL25, ACKR1, MIR21, KLF2, FCER2, WNT4, PCSK6, SCAF1, MIR27A, SERPINA12, PTN,
GH1, ZAP70, SLC3A2, NOX1, CLEC6A, LACRT, CALCB, MYLK, ICOS, SELENOP, ADAMTS12, CXCL13, FOLR2, HPSE, THBS1, REG3A, TNFRSF25, SOCS1, TNFSF4, HES1, ITGAX, CD14, POMC, HMMR, PHB1,
DEFB1, OCLN, SMG1, SIRPA, AQP3, SIN3B, NFE2L2, CD74, CXCL6, CYP27A1, NR3C1, AGT, YWHAZ, FLNB, SERPINB4, HRH1, IL17F, SLURP1, IL17C, CYP11B2, SLC30A4, PTPN11, NLRP3, MIR520C, SGK1,
TRPV1, TYROBP, LGALS3, MIR373, CXCL5, GSK3B, MSMP, LPA, MCAM, STAT6, PIK3CG, IL32, MADCAM1, CRISP3, PTGIS, ADGRE3, SCUBE1, INHBB, PYDC1, PPARA, RNASE2, FOXM1, HLA-G, RGL2, TSLP,
VEGFA, CHRNA4, REG1B, CCR2, PLAT, KLK1, CD1D, SLC25A1, TLR8, HSPA4, TNFRSF12A, BANF1, CBR3, ICOSLG, PRKN, CD80, C5AR1, NDST1, PLA2G2D, MSTN, USP18, ITGB3, MAPK14, F11, TPSAB1,
PLP1, NUCB2, MCM3AP, IL15RA, CASP12, SLC29A2, EEF2K, SH3TC2, LAYN, RHOA, PGF, SPP1, C3, IL17A, MYH10, GRB7, MIF, LCN2, NCAN, PTGS1, C7, MCM2, VEGFC, BDNF, MEFV,
HRG, PROM1, TNNT1, EPOR, FTL, BIN1, GZMB, PTPN6, CASP8, GC, CD200R1, PLAUR, F7, SLPI, TIRAP, SREBF2, OLR1, DEAF1, APH1B, NTF4, TREM1, CTLA4, TICAM1, JAM3, KNG1,
ITGB1, IL23A, NR4A2, PREP, TGFB3, ADGRE5, APOA1, APOBEC2, PLCB3, SFTPA1, CNDP2, SLC28A2, FCGR3B, IL36A, P2RY12, IL7R, FOXP3, PDCD1LG2, CXCL11, YWHAH, NF1, MPO, BCL2, CD68, RBP1,
SELP, DEK, FBXW7, DEFB4A, TPH1, TNFRSF11B, ITGA2, LTC4S, GPR119, MAP4K4, GCH1, ADIPOQ, CD48, DSG2, MIR210, SLIT2, CXCL8, ADORA3, RARRES2, SELL, PTPRC, STAT5A, RAC1, BRCA2, CXCL10,
EGF, AOC3, NGFR, MAVS, PMCH, MAG, SNCA, CTSG, DEFA3, APCS, NTN1, GOLM1, HSPD1, VDR, CTSL, DAB2, LY96, CCL7, IL21, CABIN1, DDR2, IKBKB, CEBPB, EGR1, FAS,
TNFSF9, P2RX7, MC1R, CHUK, TFPI2, BPI, IL37, DKK1, CTNND1, ECE1, CLEC7A, CXCR2, CLDN1, MIR31, TMPRSS6, SELENOS, ITGA1, DEFA1, SCUBE2, SPHK1, MMP9, S100A7, CCL4, SOD2, OSM,
AGER, CX3CR1, LTA, HPX, NOD2, CYLD, F2RL2, IL13RA2, TGFB2, SERPINE1, NAT1, KLRB1, LYPLA1, ITGA2B, IRF1, A4GNT, CPB2, SYK, APOD, DEFB114, DDT, PLA2G4C, NCOA4, MNDA, SAA2,
MVK, PON3, TNNI3, FBXO32, CD274, FTH1, LIPA, SCN5A, CACNA1C, CMA1, LTB4R, ITGA5, SELPLG, CMKLR1, PRL, IL1RN, S1PR1, VASP, CD86, GPLD1, ADRA1B, CCL19, AKR1C3, CIRBP, IRAK1,
CD59, RAP1A, THBD, LEP, IL7, TNFAIP6, ADCYAP1, NKX3-1, TYRO3, IFNA1, ANGPT1, GATA3, TLR4, MMP2, CD40, CD28, DDIT3, FLG, KLRK1, SOCS3, F2RL1, GAST, SERPINA4, SOD1, CEBPD,
ADAM17, CRP, ALB, ID1, CSF2, TRIM27, SIGLEC9, AR, FADS2, BGLAP, IL24, SLC1A2, LOXL2, IL2RA, SEMA7A, FPR2, LTB4R2, HBA1, LIF, BTLA, PAX5, CARD8, PIAS1, ANXA1, TNFRSF13B,
MIRLET7A1, MIR181B1, TP63, LGALS9, CWF19L1, MYB, C4B, ANG, KCNK9, ALOX15, CRY1, SST, CXCL14, KLK3, DEFB103B, CD47, MUC16, IFNG, TNFSF11, PRKCD, CREB1, F3, TFPI, CRYAB, TBX3,
SOST, DMBT1, DUSP1, IFNL1, PRDM1, LGALS2, SCARB1, GHRL, IL12A, DBNL, PI3, PTGIR, APIP, CCL13, FADS1, PANX1, KAT5, SLC2A1, TREML2, FOS, ABCG2, PNPLA3, CHI3L1, USP2, PDE4B,
ACP5, ADAM12, GHSR, NFKB1, NFKBIA, UCHL1, BGN, BDKRB1, CCR3, NLRP2, CLEC4E, SLCO4C1, SULT1E1, TRPA1, CD276, CYP19A1, PROK2, FCGR1A, SERPINA3, ETS2, C3AR1, ELANE, CRH, MIR9-1, COL6A3,
CAT, TGM2, NEWENTRY, SMAD3, EGFR, BMP2, BSG, CTSK, RPS3, GATA4, TRAF3IP2, PRSS3, ETS1, CXCR3, APOE, ITLN1, TLR7, CXCL2, TNFRSF10B, GPR183, CLDN2, PLA2G3, AKT1, TNFSF13B, BMPER,
MCL1, NTSR1, EDIL3, RETN, NOS3, GJB1, IGF1R, CCR8, XBP1, SSH1, MAPT, CXCL12, BCL2A1, MIRLET7B, VCAM1, KIT, PRKAA1, NOX4, CRYAA, FABP4, FLT3LG, ORM2, TP53, ORAI1, LRRFIP1,
IL34, ITIH2, CD36, CALR, IL22RA1, PRG4, PLA2G4A, PTK2B, SPAM1, EPO, S100A9, JUN, PRF1, CHRNA1, MIR146B, PDCD4, AZGP1, RBP4, ATG16L1, PLA2G7, NPC2, SAT1, MAP3K8, AQP8, BBC3,
TNFSF18, IL13, CCR6, PTGDR, IL31, IKBKG, IGFBP1, FABP1, MIR155, PTX3, MAPK3, ANGPTL2, CXCR6, SLC6A4, WNT5A, PPIA, CXCR4, S100A12, RNASE3, MPL, NAV3, SDC1, IL10, MIR141, ERBB4,
PTGS2, SLC28A3, SULT1A3, TACR1, GTF2A1, AMBP, FCGR2A, THY1, CDH11, CALCA, SAMD9, PTGES, IFNL3, APOA5, TRPM8, ADIPOR1, IL33R, IL18BP, VIP, CAV1, HSPB1, CCL18, CCL3, CCRL2, LIMK1,
IL4R, SPARC, MAP2K2, CNR1, IRF3, TWIST1, PSEN1, APOC1, CNR2, DDR1, FGFR1, SLC40A1, PPRC1, GPX2, AQP4
